Organism: Homo sapiens
Source: Rat Genome Database disease ontology annotations
Evidence codes: IAGP association of genotype and phenotype

Genes annotated directly (1):
- VWA8 (von Willebrand factor A domain containing 8): IAGP from OMIM; IAGP from ClinVar PMID:25741868

Disease: retinitis pigmentosa 97
A retinitis pigmentosa characterized by onset of night blindness and visual field defects in the first decade of life, with later onset of reduced visual acuity that has material basis in heterozygous mutation in the VWA8 gene on chromosome 13q14.
Identifier: DOID:0061110
Synonyms: RP97
Parent terms: is a autosomal dominant disease; is a retinitis pigmentosa
